Disease: Corneal fibrosis
Species: Homo sapiens
Database: DisGeNET, all sources
UMLS: C0521720
Class: Disease or Syndrome

Score below 0.1, mostly text-mined (17):
- HGF (hepatocyte growth factor)
- BMP7 (bone morphogenetic protein 7)
- CDKN1A (cyclin dependent kinase inhibitor 1A)
- CDKN1B (cyclin dependent kinase inhibitor 1B)
- DES (desmin)
- MMP14 (matrix metallopeptidase 14)
- SKP2 (S-phase kinase associated protein 2)
- TGFB1 (transforming growth factor beta 1)
- VIM (vimentin)
- KLF4 (KLF transcription factor 4)
- CIB1 (calcium and integrin binding 1)
- TRAM1 (translocation associated membrane protein 1)
- TMED7 (transmembrane p24 trafficking protein 7)
- SLC12A9 (solute carrier family 12 member 9)
- TGIF2 (TGFB induced factor homeobox 2)
- TICAM2 (TIR domain containing adaptor molecule 2)
- TMED7-TICAM2 (TMED7-TICAM2 readthrough)
